# PINK1 (PTEN induced kinase 1)

Organism: Homo sapiens
Source: KEA3, BioGRID 2021 library
Content: binding partners from BioGRID

Interacting proteins (540):
A2M, ACACA, ACIN1, ACLY, ACSL3, ACTB, ACTG2, ACTN4, ADRM1, AHCY, AHNAK, AIFM1, AKR1B1, AKT1, ALB, ALDOA, AMFR, ANXA2P2, ANXA6, APPL2, ARAF, ARCN1, ARF1, ARHGDIA, ASNS,
ASPSCR1, ATAD3A, ATAD3B, ATIC, ATP1A1, ATP2A2, ATP5F1A, ATP6V1A, ATR, ATRIP, ATXN2L, BAG2, BAG3, BAG5, BAG6, BCAP31, BCL2L1, BCL2L2, BCLAF1, BNIP3, C1orf35, C4A, C4B, CA2, CACYBP,
CAD, CALML5, CALR, CANX, CASC3, CASP14, CCT3, CCT4, CCT5, CCT6A, CCT7, CCT8, CD44, CD55, CDC37, CDC40, CDSN, CEBPZ, CFL1, CGN, CHD4, CILP2, CLINT1, CLTC, COL1A1,
COL5A3, COPS8, CRLS1, CRNKL1, CSE1L, CSTA, CTPS1, CTSD, CTTN, CUX1, DBN1, DCD, DDX17, DDX21, DDX39B, DDX3X, DDX41, DDX5, DDX6, DHX15, DHX16, DHX8, DHX9, DIS3, DLAT,
DNAJC7, DNM1L, DROSHA, DSC1, DSG1, DSG2, DSP, DST, DYNC1H1, DYNC1I2, ECD, EEF1A1, EEF1A1P5, EEF1G, EEF2, EFTUD2, EIF2S1, EIF3A, EIF3B, EIF3C, EIF3L, EIF4A1, EIF4A3, EIF4B, EIF5B,
ENO1, EPPK1, EPRS1, ERLIN1, EZR, FABP5, FANCG, FARSB, FASN, FBXO7, FHOD1, FKBP4, FKBP5, FLG, FLG2, FLNA, FLNB, FLNC, FUBP1, FUBP3, FUS, FXR1, GAN, GANAB, GAPDH,
GARS1, GART, GATAD2A, GCN1, GGCT, GMPS, GPI, GSN, GSPT1, H1-3, H1-4, H2AC11, H2AC12, H2AC14, H2AC18, H2AC20, H2AC25, H2AC4, H2AC6, H2AC7, H2AJ, H2BC11, H2BC12, H2BC12L, H2BC13,
H2BC14, H2BC15, H2BC17, H2BC18, H2BC21, H2BC26, H2BC3, H2BC5, H2BC9, H4C1, HADHA, HAND2, HDLBP, HNRNPA1, HNRNPA2B1, HNRNPA3, HNRNPC, HNRNPD, HNRNPH1, HNRNPH2, HNRNPK, HNRNPL, HNRNPM, HNRNPR, HNRNPU,
HSD17B10, HSH2D, HSP90AA1, HSP90AB1, HSP90B1, HSPA1A, HSPA1B, HSPA1L, HSPA2, HSPA4, HSPA5, HSPA6, HSPA8, HSPA9, HSPD1, HTATSF1, HTRA2, HUWE1, HYOU1, IARS1, IARS2, IFT74, IGF2BP1, IGF2BP2, IGF2BP3,
ILF3, IMMT, IMPDH2, IQGAP1, IRAK1, IRF2BP2, IRF3, IRS4, ITGA6, JUP, KARS1, KCTD3, KHDRBS1, KHSRP, KIF11, KIF1C, KLHL9, KRAS, LARP1, LARP7, LARS1, LCN1, LDHA, LDHB, LGALS7,
LIMA1, LIMCH1, LMNA, LMNB1, LMNB2, LMO7, LRPPRC, LRRFIP1, LUZP1, MAGED1, MAGED2, MAGEE1, MAP1B, MAP1LC3A, MAP1LC3B, MAP3K7, MAPKAP1, MARCKS, MARK2, MATR3, MCL1, MCM2, MCM3, MCM4, MCM5,
MCM6, MDH1, MDH2, MIF, MISP, MOV10, MPRIP, MRE11, MSH6, MSN, MTA2, MTHFD1, MYH10, MYH9, MYO1B, MYO1C, MYO6, NACA, NAE1, NCDN, NDUFS1, NEAT1, NEDD4L, NEXN, NKTR,
NME1, NME2, NME2P1, NONO, NOP2, NPEPPS, NPLOC4, NPM1, NSFL1C, NUCLEOLIN, NUFIP2, NUMA1, NUP155, NUP210, NUP93, OPA1, PA2G4, PABPC1, PABPC4, PABPN1, PAICS, PALM2AKAP2, PARK7, PARL, PARP1,
PCK2, PCM1, PDCD6IP, PDIA4, PFAS, PFN1, PFN2, PGAM5, PHB2, PINK1, PIWIL3, PKM, PKP2, PLEC, PLS3, PNN, PPFIA3, PPIA, PPIB, PPP1R12A, PPP2R1A, PRDX1, PRDX2, PRDX6, PRKACA,
PRKCSH, PRKDC, PRKN, PRMT5, PRP4K, PRPF40A, PRPF8, PRSS1, PSAT1, PSMA7, PSMB5, PSMC6, PSMD1, PSMD2, PSMD3, PTCD3, PTEN, RAB1B, RAB5C, RACK1, RADX, RAI14, RAN, RANBP2, RARS1,
RB1CC1, RBBP4, RBBP7, RBM14, RBM15, RBM25, RBM27, RBM39, RBMX, RDX, RHOT1, RHOT2, RICTOR, RNPEP, RPL10, RPL11, RPL12, RPL13, RPL14, RPL17, RPL18, RPL19, RPL21, RPL22, RPL23A,
RPL24, RPL27, RPL27A, RPL28, RPL29, RPL35, RPL5, RPL7, RPL9, RPN1, RPN2, RPS14, RPS15A, RPS16, RPS18, RPS26P11, RPS3, RPS3A, RPS6, RPS7, RPS8, RPS9, RPSA, S100A7, S100A8,
S100A9, SAMM50, SARM1, SART1, SBSN, SCN5A, SDHA, SEC23A, SEC61B, SEMG1, SEPTIN9, SF3A1, SF3B1, SF3B2, SF3B3, SFPQ, SHKBP1, SHROOM3, SLC1A5, SLC25A3, SLC25A5, SLC3A2, SMC1A, SMC3, SMC4,
SMPDL3B, SNCA, SNCAIP, SND1, SNRNP200, SOCS4, SON, SPAG9, SPECC1, SPECC1L, SPTAN1, SPTBN1, SPTBN2, SQSTM1, SRP68, SRP72, SRRM1, SRRM2, SRSF4, SRSF7, SSB, ST13, ST13P4, STAT3, STIP1,
SUGP2, SUPT16H, SYNCRIP, TACC3, TCF25, TCP1, TERB1, TGM2, TGM3, THRAP3, TIMM50, TKT, TLN1, TOLLIP, TOMM20, TOMM22, TOMM40, TOMM70, TPI1, TRAF3, TRAF6, TRAP1, TRIM28, TRIM32, TRPC4,
TUBA1A, TUBA1B, TUBA1C, TUBB, TUBB4B, TUBB6, TUFM, TXLNA, TXN, U2SURP, UBA1, UBAP2, UBC, UBE2M, UBE2O, UBE4B, UBQLN2, ULK1, UQCRC2, USP36, VARS1, VCL, VCP, VDAC1, VDAC2,
VIM, WRNIP1, XRCC6, YAP1, YBX1, YWHAE, YWHAG, YWHAQ, YWHAZ, ZC3H13, ZC3H14, ZC3H3, ZNF326, ZNF804B, ZYX
